Gene list: Pyrimidines
Species: Homo sapiens
Database: Harmonizome dataset CTD Gene-Chemical Interactions
Description: Any compound having a pyrimidine as part of its structure. (Chemical Entities of Biological Interest Ontology, CHEBI_39447)
Link: http://ctdbase.org/detail.go?type=chem&acc=D011743
Set type: chemical
Association: gene-chemical associations by manual literature curation
Measurement: association by literature curation

Genes (7):
CSNK1D MSH2 MAPK11 MAPK14 LCK CSK ACHE
